# GABAergic neuron

Organism: Caenorhabditis elegans
Source: Alliance of Genome Resources curated wild-type expression

neuron that uses GABA as a vesicular neurotransmitter.

Genes expressed here (47):
- sphk-1 (Sphingosine kinase 1): (Nematoda Life Stage, in situ reporter) PMID:22588719
- gnrr-3 (G-protein coupled receptors family 1 profile domain-containing protein): (Nematoda Life Stage, in situ reporter) PMID:32555288
- ccch-1 (C3H1-type domain-containing protein): (Nematoda Life Stage, in situ reporter) PMID:21611156
- skn-1 (BZIP domain-containing protein;Protein skinhead-1): (Nematoda Life Stage, in situ reporter) PMID:24453991
- clp-1 (Calpain clp-1): (Nematoda Life Stage, in situ reporter) PMID:22479198
- clp-7 (Calpain catalytic domain-containing protein): (Nematoda Life Stage, in situ reporter) PMID:22479198
- apa-2 (AP-2 complex subunit alpha): (Nematoda Life Stage, in situ reporter) PMID:16049479
- tcab-1 (WD_REPEATS_REGION domain-containing protein): (Nematoda Life Stage, in situ reporter) PMID:28502804
- pacs-1 (Phosphofurin acidic cluster sorting protein 2): (Nematoda Life Stage, in situ reporter) PMID:16049479
- ncs-2 (Neuronal calcium sensor 2): (Nematoda Life Stage, in situ reporter) PMID:28494862
- unc-119 (Protein unc-119): (Nematoda Life Stage, immunohistochemistry) PMID:11641230
- ins-4 (putative insulin-like peptide beta-type 1): (Nematoda Life Stage, in situ reporter) PMID:23665919
- unc-47 (Vesicular GABA transporter): (Nematoda Life Stage, in situ reporter) PMID:17942601; (Nematoda Life Stage, in situ reporter) PMID:23028368
- acy-1 (adenylate cyclase): (Nematoda Life Stage, in situ reporter) PMID:29033363
- nab-1 (Neurabin-1): (Nematoda Life Stage, in situ reporter) PMID:16049479
- clp-4 (Calpain clp-4): (Nematoda Life Stage, in situ reporter) PMID:22479198
- unc-30 (Homeobox domain-containing protein;Homeobox protein unc-30): (Nematoda Life Stage, expression assay) PMID:29033363
- glb-10 (Globin domain-containing protein): (Nematoda Life Stage, in situ reporter) PMID:16049479
- ric-7 (CRAL-TRIO domain-containing protein;DUF1336 domain-containing protein;uncharacterized protein): (Nematoda Life Stage, in situ reporter) PMID:24631238; (Nematoda Life Stage, in situ reporter) PMID:22275875
- pkc-1 (Protein kinase C;Protein kinase C-like 1B): (Nematoda Life Stage, in situ reporter) PMID:17128266
- wwp-1 (E3 ubiquitin-protein ligase wwp-1): (Nematoda Life Stage, in situ reporter) PMID:16049479
- unc-46 (Lysosome-associated membrane glycoprotein 5): (Nematoda Life Stage, in situ reporter) PMID:17558401
- aipr-1 (AIP/AIPL N-terminal FKBP-type PPIase domain-containing protein): (Nematoda Life Stage, in situ reporter) PMID:29123133
- snt-3 (C2 domain-containing protein): (Nematoda Life Stage, in situ reporter) PMID:33570571
- fshr-1 (G-protein coupled receptors family 1 profile domain-containing protein): (Nematoda Life Stage, in situ reporter) PMID:16049479
- casy-1 (Calsyntenin C-terminal domain-containing protein;Secreted calsyntenin-1): (Nematoda Life Stage, in situ reporter) PMID:29529030
- dop-3 (Dopamine receptor 3): (Nematoda Life Stage, in situ reporter) PMID:24406377
- ina-1 (Integrin alpha ina-1): (L1 larva Ce, in situ reporter) PMID:31461926; (L4 larva Ce, in situ reporter) PMID:31461926
- unc-29 (Acetylcholine receptor subunit beta-type unc-29): (Nematoda Life Stage, in situ reporter) PMID:26387713
- rsbp-1 (Abi_C domain-containing protein): (Nematoda Life Stage, in situ reporter) PMID:22629462
- ckr-2 (G-protein coupled receptors family 1 profile domain-containing protein): (Nematoda Life Stage, in situ reporter) PMID:21745640
- emb-27 (Cell division cycle protein 16 homolog): (Nematoda Life Stage, in situ reporter) PMID:24321454
- sng-1 (Synaptogyrin homolog 1): (Nematoda Life Stage, in situ reporter) PMID:18599311; (Nematoda Life Stage, in situ reporter) PMID:21689733
- eel-1 (HECT-type E3 ubiquitin transferase): (Nematoda Life Stage, in situ reporter) PMID:28445732; (Nematoda Life Stage, in situ reporter) PMID:16049479
- madd-4 (Protein madd-4): (L1 larva Ce, in situ reporter) PMID:34019371; (Nematoda Life Stage, in situ reporter) PMID:22014523
- unc-16 (JNK-interacting protein): (Nematoda Life Stage, in situ reporter) PMID:24910101
- lgc-46 (putative ligand-gated ion channel 46): (Nematoda Life Stage, in situ reporter) PMID:27782882
- nrx-1 (Neurexin-3-beta): (Nematoda Life Stage, in situ reporter) PMID:26028574
- unc-41 (Putative stoned B-like protein): (Nematoda Life Stage, in situ reporter) PMID:22808098
- did-2 (Charged multivesicular body protein 1b): (Nematoda Life Stage, in situ reporter) PMID:16049479
- nlg-1 (Carboxylesterase type B domain-containing protein;Neuroligin-1): (Nematoda Life Stage, in situ reporter) PMID:26028574; (Nematoda Life Stage, in situ reporter) PMID:26028575
- cle-1 (Collagen alpha-1(XVIII) chain;Endostatin domain-containing protein;Fibronectin type-III domain-containing protein): (Nematoda Life Stage, expression assay) PMID:39568805
- figo-1 (SAC domain-containing protein): (Nematoda Life Stage, in situ reporter) PMID:16049479
- unc-80 (Protein unc-80): (Nematoda Life Stage, in situ reporter) PMID:17825559
- gar-2 (G-protein coupled receptors family 1 profile domain-containing protein;Muscarinic acetylcholine receptor gar-2): (Nematoda Life Stage, in situ reporter) PMID:18614679
- maco-1 (Macoilin): (Nematoda Life Stage, immunohistochemistry) PMID:21437263
- mec-15 (F-box/WD repeat-containing protein mec-15): (Nematoda Life Stage, in situ reporter) PMID:23527112

Further genes annotated to more specific terms (188):
abi-1 acr-12 acr-14 acr-15 acr-2 acr-5 add-1 ahr-1 alr-1 aptf-1 ari-1.1 atg-13 avr-15 C10C6.7 C15C8.4 cam-1 cdh-4 ced-10 ceh-10 ceh-100 ceh-13 ceh-16 ceh-17 ceh-18 ceh-20
ceh-21 ceh-24 ceh-27 ceh-30 ceh-32 ceh-38 ceh-39 ceh-41 ceh-44 ceh-48 ceh-5 ceh-58 ceh-74 ceh-82 ceh-88 ceh-89 ckr-1 clh-6 cnd-1 cog-1 coq-8 crml-1 cwn-2 ddr-2 del-9
dkf-1 dop-1 dop-2 dop-4 dsh-1 dve-1 efn-2 egl-36 egl-4 egl-5 exc-7 F47B8.3 F55C12.4 flp-10 flp-11 flp-13 flp-22 flp-3 flp-6 gar-3 glr-1 glr-4 glr-5 gpla-1 gplb-1
gpr-158 hbl-1 hmr-1 hrpu-2 hst-3.1 ilys-4 ins-10 inx-10 inx-13 inx-14 inx-3 inx-6 inx-7 irx-1 kal-1 kin-20 lad-2 lev-8 lgc-56 lgc-58 lim-4 lim-6 lim-7 lin-14 lin-17
lin-29 lin-39 lin-4 lin-41 mab-5 mab-9 magi-1 mdl-1 mec-12 mod-1 msi-1 myrf-1 nanp-1 nhr-67 nlp-15 nlp-58 nlr-1 nmgp-1 nmr-1 npr-1 npr-10 nssp-84 nsy-7 ntc-1 ntr-2
ocr-2 odr-2 oig-1 pan-1 pat-3 pbo-5 pde-4 pdf-1 pdf-2 pdfr-1 phaf-1 ptl-1 rig-4 rig-6 riok-1 rpy-1 rskd-1 sax-3 seb-3 ser-2 ser-4 slt-1 smp-1 snf-11 snt-1
sox-2 sqr-1 srab-20 srab-4 srd-32 srg-14 srsx-30 syg-1 syg-2 tax-6 ten-1 tiam-1 tns-1 twk-30 twk-40 unc-14 unc-2 unc-25 unc-3 unc-32 unc-40 unc-42 unc-5 unc-51 unc-55
unc-62 unc-63 unc-7 unc-8 unc-9 vab-3 vab-8 vav-1 wrk-1 zag-1 zfh-2 zig-5 zmp-2

Identifier: WBbt:0005190
Parent terms: is a neuron
Child terms with annotated genes: AVL (39); DVB (53); RIS (54); DD neuron (102); VD neuron (91); RME (70)
